Organism: Macaca mulatta
Source: Gene Ontology annotations
Aspect: molecular function
Evidence codes: IBA biological aspect of ancestor; IEA electronic annotation

Genes annotated directly (1):
- SLC11A2 (solute carrier family 11 member 2): enables, IEA; IBA

GO term: lead ion transmembrane transporter activity
Enables the transfer of lead (Pb) ions from one side of a membrane to the other.
Identifier: GO:0015094
Parent terms: is a metal ion transmembrane transporter activity
